Organism: Homo sapiens
Source: ChEA3 tissue library, circulatory
Content: genes co-expressed with the factor in samples of this tissue

Co-expressed genes (300):
OR4D2, GSX1, SCGB1C1, IFNL2, IGLVI-63, OR51H1, SPACA1, BPIFB3, MSX2P1, OR5F1, OR4C46, RP11-307N16.7, MTND4P31, CSAG2, RP11-136I13.2, LARP7P3, LRRC30, RP11-669M2.2, KRTAP4-5, IGLCOR22-1, RP11-241K18.2, OR52X1P, OOSP2, RP11-111E14.2, RP11-69L16.6,
OR52M1, RP11-613F22.7, OR4K13, OR6C1, OR10J7P, RP11-184C23.4, CTC-490E21.12, OR6J1, OR5G3, RP5-879K22.1, FYTTD1P1, MTCO2P1, RP11-857B24.2, TMT1AP1, RP11-146E23.2, BNIP5, OR9A3P, OR9A4, H2BP6, OR10J3, OR10J8P, RP11-666A1.4, LCE3E, RP11-216L13.16, GSTM2P1,
RP11-393B14.2, OR6C6, RP11-107C16.2, AF146191.6, OR52N2, MLLT10P2, RPS23P4, CTD-2134P3.2, STRA8, RP11-15H7.2, COX5BP8, CTB-23I7.2, OSBPL9P1, TRIM51BP, MAGEB5, MTND4P27, RP11-576N17.4, BTNL2, NANOS2, RPL6P9, NEUROD6, RP11-19N8.6, RP11-344N17.9, PPP1R2P2, RP11-126O22.3,
RP11-85D18.1, WNT8A, HNRNPCL3, RPL7L1P13, RP5-1055C14.6, RPS20P23, OR2J3, TMEM196, VSX2, SMIM23, CH17-78J1.1, LA16C-349E11.1, RP11-986E7.2, OPALIN, LELP1, KRTAP21-4P, SERPINI2, RP11-126O22.11, OR51F1, OR51G2, OR5M10, OR9G1, SPANXN2, KRT8P43, ENPP7,
RP11-104H15.12, PRELID3BP1, OR10R2, MAJIN, RP11-75L1.6, SH2D4B, TAS2R39, TXNRD3, AE000660.21, DADB-110M10.7, OR5H4P, XXBAC-BPG32J3.19, COL20A1, GPR6, RP1-188K17.2, RP11-384D10.1, RP11-277J24.1, RP11-1267H10.1, NF1P1, RP11-206P5.2, CRIPTOP1, GSTA11P, RP11-626I20.2, OR4K4P, OR5BH1P,
ARL2BPP10, MTND6P20, RP11-993B23.1, RP11-424E7.6, SAMD9, TRPM1, AC018865.5, NIP7P1, RP3-358H7.1, MTND6P2, RP4-591B8.3, IFNL4P1, AC073135.7, SEPTIN14P13, SEPTIN14P3, SEPT14P9, CTRB1, RP5-933K21.2, TRIM64, MC5R, KRTAP27-1, OR4P4, NHLH1, RP11-481A20.4, OR9I2P,
CTD-2542C24.9, AC066615.1, RPL13AP5, CTD-2008O4.1, RP11-496I2.8, OR8J3, TRAV16, GJB4, ERN1, OR9I3P, RP11-593F5.1, OOSP1, NUB1, OR6B2, RP11-335L23.2, PGAM1P3, OR9I1, MGAT4D, RP11-330C7.4, RNF6, NAMPTP2, OR11G2, RP11-638L3.4, TRBV23OR9-2, RP11-1277A3.2,
TMSB4XP6, PTMAP6, TRIM64C, SNAPC1, CTB-31N19.2, NLRP4, DMAC1P1, COX4I1P1, KRCC1, RP11-380N8.6, RP13-75G22.1, AC017079.3, DEFB129, RP11-466G12.3, FOXR2, RP11-140C5.3, DEFB130A, OR5W2, RP11-1236K1.1, RP11-213L8.1, RP11-21C4.5, DUTP5, RP11-719C20.1, GPR119, GPR32P1,
GPR139, OR4C50P, RP11-434J24.3, RP11-588H23.5, VN1R92P, SCGB1D2, RP11-556G22.1, GARIN3, CFAP43, OR52N4, IGLV11-55, CKS1BP5, TLK2, RP11-440G2.2, RP11-72I18.1, C10orf53, FIP1L1, CBLL1, OR5M1, SUMO2P18, RP11-205A8.3, RP11-182J1.11, FAM86KP, RP11-686D22.2, RPSAP64,
RP6-99M1.1, RP11-377D9.1, SLC16A1P1, RP11-536C10.20, AL022397.1, KCNK18, OR4C15, OR13D2P, LRIT1, HERC6, SINHCAFP3, RP11-510I21.1, NXF5, RP11-1109M24.7, OR11H3P, FAM194C, VN1R10P, RP11-483E23.3, KRT19P3, RP11-12D24.6, TRIM40, OR9A1P, IL17A, CTC-344H19.6, TRIM64FP,
CEACAM20, RP11-1195F20.7, DNAJC19P7, HMGN1P17, DDX60, AC236040.1, RP11-400G3.5, RP11-61K20.1, DRICH1, BRAP, RBM48P1, RP11-410C4.2, MTND6P16, RP11-146P2.1, IGHV3OR16-12, OR52B2, IMPACT, MTND5P8, MMP26, UGT3A2, SSTR3, MROH8, OR2A12, VTCN1, FER1L6,
RP11-719N22.1, EVPLL, CDV3, LL22NC03-123E1.5, VWA3A, OR2K2, SLC20A1P3, SP110, TEKT1, TRIM22, GH1, UGT2B25P, OR5BL1P, SDAD1, OR1C1, RP11-440D17.5, H2AC3P, SRD5A3P1, LDHAL6FP, UFL1, AC009237.10, MRPS15P1, AC002519.6, OR4C16, GAST

Transcription factor: SOX14 (SRY-box transcription factor 14)
